# SCC9 UPPER AERODIGESTIVE TRACT

Organism: Homo sapiens
Source: Enrichr library Cancer Cell Line Encyclopedia
Set type: genes highly expressed in a cancer cell line relative to other lines
Resource: https://portals.broadinstitute.org/ccle/home

Genes (248):
CFAP251, TEPSIN, TMEM40, AADACL2, DSC1, DKFZP434J0226, CA9, SPRR1A, LOC221442, A2ML1, HAMP, CRNN, TREM1, ADAMTSL4, LOC730091, LOC100505912, PPP4R3C, TLN1, MIR210HG, DCTN3, NCCRP1, LOC100507440, KHDC1L, TREM2, GABBR1,
CREB3, KRT5, RFNG, FAT2, RECK, JPH2, ARSI, TMPRSS11E, PLD2, VCP, ARTN, CXCL11, SPRR2C, KRT16, TNNI2, PLEKHN1, LOC100506245, CCN6, ALS2CL, SERPINA12, CLTA, APBB3, ANGPTL4, PGLYRP4, SLC37A2,
PIGO, POLR1HASP, STEAP4, EXD2, TNFRSF25, PRSS27, SPRR1B, RNF39, B3GNT8, RAPGEFL1, ENGASE, HINT2, SDR9C7, CNTROB, PNLIPRP3, KLK13, OFCC1, WFDC12, DSG1, DQX1, FABP4, GAST, RNASE7, HSD17B3, IL38,
GBA2, A4GALT, KLK10, RASIP1, DSC3, GSDMC, LOC100131138, SPINK6, PRR9, DNAH11, PLCH2, FANCG, PSORS1C2, C6orf15, SERPINB7, TPRA1, MAFB, SERPINB3, SIGMAR1, SBSN, DLK2, RUSC2, KLK7, IL20RB, TMEM79,
FLG2, LORICRIN, RECQL5, CHST2, SLURP1, LOC145474, XDH, ITGB4, CLCA4, BCO2, CDH16, S100A9, DSG3, PER1, WFDC5, RNF38, CLCA2, LCE1B, SPRR2A, STOML2, USP9Y, ZBTB16, EBF3, LOC643650, RRAD,
FAM219A, GLTP, ALOX15B, LYPD3, PKP1, PTGER2, GJB5, TYRO3P, SPRR4, HYAL4, CMKLR2, MIR3936HG, KRT81, USP35, SLC39A9, MYLK-AS1, ZNF114, IL36G, LPCAT4, LY6G6C, KLHL31, LCE3D, SEMG2, S100A7A, ZP4,
PLD5, CLDN17, RAB40A, KLF8, SPINK7, BPIFC, BAIAP2, LOC157381, TNS4, MYORG, RHCG, KLK8, SH3TC1, MUC15, S100A8, FAM13A-AS1, KRT1, FAM181B, SLCO2A1, S100A12, TMEM8B, ARHGEF4, RDH12, SPRR3, CWH43,
IVL, ALOXE3, DDX42, NPFFR2, SERPINB11, CRCT1, SERPINB13, IGFL1, TRIML2, SPINK5, TLR2, KCTD11, EVPL, CDSN, DUOXA1, ATOSB, TGM1, LAMC2, TESK1, ARHGEF39, LOC100507429, KRTDAP, RPP25L, CYP7B1, DNAI1,
KLK14, DUOX1, GJA5, KANK4, GJB6, CALB1, ZNF750, PGK2, CD14, KLK9, NIPAL4, SLC6A11, KRT6C, HES2, KLK5, ROS1, MIR205, ALPP, KRT6B, LY6K, DCAF5, MIR503HG, LELP1, ASPRV1, CARD18,
KLK12, PI3, CCDC107, PTHLH, TCHH, CNFN, ALOX12B, ATG14, POMT2, GPR15LG, HGS, KRT14, KRT6A, FLG, C11orf40, SPRR2G, LCE2B, RPTN, ADGRF4, NPR2, GALT, HSD17B2, ABCA12
